Organism: Homo sapiens
Source: TargetScan Human 7.2
Method: predicted from conserved seed matches in 3' UTRs; 8mer sites are usually the strongest, then 7mer-m8 and 7mer-A1

Predicted targets whose best site is 7mer-a1 (1):
SERTAD4

Predicted targets whose best site is 7mer-m8 (7):
ACACB, HNRNPK, HOXA13, HOXB8, ISM2, MXD4, OSBP2

Predicted targets whose best site is 8mer (8):
SPOCD1, SKOR1, PISD, CRELD1, IL17RE, IQSEC1, EPHB2, PRPF31

microRNA family: miR-1249-3p
